TPST1 (Homo sapiens): relations recorded in curated interaction databases

TPST1 interacts with ACTB (IntAct/BioGRID) [PMID 26186194, 28514442]; ADGRE5 (IntAct/BioGRID) [PMID 28514442, 33961781]; B2M (IntAct/BioGRID) [PMID 28514442, 33961781]; CCR1 (HPRD) [PMID 17558413]; CCR2 (HPRD) [PMID 17558413]; CCR5 (BioGRID) [PMID 35420441]; CCR8 (HPRD) [PMID 17558413]; CLEC12B (BioGRID) [PMID 33961781]; CMKLR1 (HPRD) [PMID 17558413]; CMKLR2 (HPRD) [PMID 17558413]; CSGALNACT2 (BioGRID) [PMID 33961781]; GINM1 (IntAct/BioGRID) [PMID 26186194, 28514442]; GOLPH3 (BioGRID) [PMID 34473204]; GOLPH3L (BioGRID) [PMID 34473204]; GP1BA (HPRD) [PMID 7721887]; HSPA5 (BioGRID) [PMID 33961781]; PDGFRA (BioGRID) [PMID 33961781]; PMCH (BioGRID) [PMID 33961781]; SCARB2 (BioGRID) [PMID 35420441]; SCGB2A2 (IntAct/BioGRID) [PMID 28514442, 33961781]; SELPLG (BIND/BioGRID/HPRD) [PMID 15060624, 17558413, 35420441]; SRSF1 (IntAct) [PMID 19116412]; TGOLN2 (BioGRID) [PMID 35696571]; TPST2 (BioGRID) [PMID 33961781]; VIRMA (BioGRID) [PMID 29507755].